GO term: amino acid transport complex
Species: Homo sapiens
Database: Gene Ontology annotations
Description: A heteromeric protein complex consisting of a multi-transmembrane spanning subunit (the light chain) and a type II glycoprotein subunit (the heavy chain) that functions to transport amino acids across a plasma membrane.
Identifier: GO:1990184
Parent terms: is a plasma membrane protein complex
Aspect: cellular component
Evidence codes: IDA direct assay

Genes annotated directly (2):
- SLC3A2 (solute carrier family 3 member 2): part of, IDA PMID:30867591
- SLC7A5 (solute carrier family 7 member 5): part of, IDA PMID:30867591
